# Osteoprogenitor cell, Cartilage

Organism: Mus musculus
Source: CellMarker 2.0
Tissue: Cartilage
Condition: normal

Marker genes (1):
- Sp7 (Sp7 transcription factor 7): experiment (PMID 35179487)

Cell Ontology: CL:0007010
Papers: Hypertrophic chondrocytes serve as a reservoir for marrow-associated skeletal stem and progenitor cells, osteoblasts, and adipocytes during skeletal development. eLife 2022 (PMID 35179487)
